Organism: Homo sapiens
Source: Human Phenotype Ontology gene annotations

Genes with this phenotype in their diseases (6):
- ROBO4 (roundabout guidance receptor 4): Familial bicuspid aortic valve (ORPHA:402075, very rare)
- GATA5 (GATA binding protein 5): Familial bicuspid aortic valve (ORPHA:402075, very rare)
- NOTCH1 (notch receptor 1): Familial bicuspid aortic valve (ORPHA:402075, very rare)
- SMAD6 (SMAD family member 6): Familial bicuspid aortic valve (ORPHA:402075, very rare)
- NKX2-5 (NK2 homeobox 5): Familial bicuspid aortic valve (ORPHA:402075, very rare)
- ALG9 (ALG9 alpha-1,2-mannosyltransferase): ALG9-CDG (ORPHA:79328, occasional)

Further genes annotated to more specific terms (22):
- CAV3 (caveolin 3)
- HDAC4 (histone deacetylase 4)
- FGFR1 (fibroblast growth factor receptor 1)
- MYH6 (myosin heavy chain 6)
- BUB1 (BUB1 mitotic checkpoint serine/threonine kinase)
- IFIH1 (interferon induced with helicase C domain 1)
- FOCAD (focadhesin)
- CEP57 (centrosomal protein 57)
- TRIP13 (thyroid hormone receptor interactor 13)
- SYT2 (synaptotagmin 2)
- PTPN11 (protein tyrosine phosphatase non-receptor type 11)
- ACTC1 (actin alpha cardiac muscle 1)
- BUB1B (BUB1 mitotic checkpoint serine/threonine kinase B)
- FXN (frataxin)
- GNB2 (G protein subunit beta 2)
- PIGL (phosphatidylinositol glycan anchor biosynthesis class L)
- ADAMTS19 (ADAM metallopeptidase with thrombospondin type 1 motif 19)
- WDPCP (WD repeat containing planar cell polarity effector)
- BUB3 (BUB3 mitotic checkpoint protein)
- MYH7 (myosin heavy chain 7)
- ZIC3 (Zic family zinc finger 3)
- TAB2 (TGF-beta activated kinase 1 (MAP3K7) binding protein 2)

Phenotype: Abnormal left ventricular outflow tract morphology
An abnormality of the outflow tract of the left ventricle.
Identifier: HP:0011103
Synonyms: Abnormality of the left ventricular outflow tract
Parent terms: is a Abnormal left ventricle morphology
Child terms with annotated genes: Subvalvular aortic stenosis (22); Subaortic ventricular septal bulge (1)
